# Atg1/ULK1 kinase complex

Organism: Candida dubliniensis CD36
Source: Gene Ontology annotations
Aspect: cellular component
Evidence codes: IEA electronic annotation

A protein complex consisting of Atg1 (or Atg1 homologs e.g. ULK1, ULK2 in mammals) and Atg13 along with other proteins that regulate its function (e.g. Atg17 in yeast or RB1CC1(FIP200) in mammals). This complex has serine/threonine protein kinase activity and is involved in autophagosome formation.

Genes annotated directly (1):
- CD36_11380 (uncharacterized protein): part of, IEA

Identifier: GO:1990316
Synonyms: ATG1 kinase complex; ATG1-ATG13 complex; ATG1/ULK1 signaling complex; Atg1p signalling complex; autophagy-initiation complex; ULK complex
Parent terms: is a serine/threonine protein kinase complex; part of cytoplasm
